CCBL1
Homo sapiens, Harmonizome dataset Pathway Commons Protein-Protein Interactions

cysteine conjugate-beta lyase, cytoplasmic. This gene encodes a cytosolic enzyme that is responsible for the metabolism of cysteine conjugates of certain halogenated alkenes and alkanes. This metabolism can form reactive metabolites leading to nephrotoxicity and neurotoxicity. Increased levels of this enzyme have been linked to schizophrenia. Multiple transcript variants that encode different isoforms have been identified for this gene. [provided by RefSeq, Jul 2008] (NCBI Entrez Gene Database, 883)

Link: http://www.ncbi.nlm.nih.gov/gene/883
Set type: interacting protein
Association: protein-protein associations from low-throughput or high-throughput protein-protein interaction data
Measurement: association by data aggregation

Genes (2):
APP DGKQ
